microRNA set: cytosol (GO:0005829)
Species: Arabidopsis thaliana
Database: miEAA, GO Annotations indirect mature

microRNAs (6):
ath-miR408-3p ath-miR398a-3p ath-miR1888a ath-miR775 ath-miR398c-3p ath-miR398b-3p
